# Glycosylphosphatidylinositol Biosynthesis Defect 15

Organism: Rattus norvegicus
Source: Rat Genome Database disease ontology annotations
Evidence codes: ISO sequence orthology

An autosomal recessive disorder characterized by delayed psychomotor development, variable intellectual disability, hypotonia, early-onset seizures in most patients, and cerebellar atrophy, resulting in cerebellar signs including gait ataxia and dysarthria. (OMIM)

Genes annotated directly (1):
- Gpaa1 (glycosylphosphatidylinositol anchor attachment 1): ISO from OMIM; ISO from ClinVar PMID:25741868

Identifier: DOID:9009067
Synonyms: DEVELOPMENTAL DELAY, EPILEPSY, CEREBELLAR ATROPHY, AND OSTEOPENIA; GPAA1-RELATED CONDITION; GPIBD15
Parent terms: is a cerebellar disease; is a Glycosylphosphatidylinositol Deficiency; is a Psychomotor Disorders
